Gene set: TG(18:1(11Z)/20:4(5Z,8Z,11Z,14Z)/24:1(15Z))
Species: Homo sapiens
Database: Harmonizome dataset HMDB Metabolites of Enzymes
Link: http://www.hmdb.ca/metabolites/HMDB49476
Set type: metabolite
Association: protein-metabolite associations by manual literature curation
Measurement: association by literature curation

Genes (34):
- LIPE (lipase E, hormone sensitive type)
- PNLIP (pancreatic lipase)
- APOA4 (apolipoprotein A4)
- LPL (lipoprotein lipase)
- CPT2 (carnitine palmitoyltransferase 2)
- MTTP (microsomal triglyceride transfer protein)
- PNPLA3 (patatin like domain 3, 1-acylglycerol-3-phosphate O-acyltransferase)
- PNLIPRP2 (pancreatic lipase related protein 2 (gene/pseudogene))
- APOB (apolipoprotein B)
- MOGAT1 (monoacylglycerol O-acyltransferase 1)
- APOE (apolipoprotein E)
- APOA1 (apolipoprotein A1)
- MGLL (monoglyceride lipase)
- PNPLA4 (patatin like domain 4, phospholipase and triacylglycerol lipase)
- MOGAT3 (monoacylglycerol O-acyltransferase 3)
- CPT1B (carnitine palmitoyltransferase 1B)
- CEL (carboxyl ester lipase)
- LIPC (lipase C, hepatic type)
- CETP (cholesteryl ester transfer protein)
- APOA5 (apolipoprotein A5)
- P4HB (prolyl 4-hydroxylase subunit beta)
- PNLIPRP1 (pancreatic lipase related protein 1)
- DGAT1 (diacylglycerol O-acyltransferase 1)
- CES1 (carboxylesterase 1)
- PLB1 (phospholipase B1)
- APOC3 (apolipoprotein C3)
- LIPA (lipase A, lysosomal acid type)
- LIPG (lipase G, endothelial type)
- CD36 (CD36 molecule (CD36 blood group))
- CPT1A (carnitine palmitoyltransferase 1A)
- MOGAT2 (monoacylglycerol O-acyltransferase 2)
- LIPF (lipase F, gastric type)
- DGAT2 (diacylglycerol O-acyltransferase 2)
- SLC27A1 (solute carrier family 27 member 1)
